Cystadenoma
Homo sapiens, Harmonizome dataset DisGeNET Gene-Disease Associations

An adenoma that is a cystic. (Human Disease Ontology, DOID_2634)

Link: https://www.disgenet.org/browser/0/1/0/C0206709
Set type: disease
Association: gene-disease associations curated from genetic association studies
Measurement: genetic association by data aggregation from genome-wide association and other genetic association studies

Genes (92):
- AGBL2 (AGBL carboxypeptidase 2)
- AGTR1 (angiotensin II receptor type 1)
- AKIRIN2 (akirin 2)
- ALB (albumin)
- ALDH1A1 (aldehyde dehydrogenase 1 family member A1)
- APC (APC regulator of Wnt signaling pathway)
- AR (androgen receptor)
- BRAF (B-Raf proto-oncogene, serine/threonine kinase)
- BRCA1 (BRCA1 DNA repair associated)
- BRCA2 (BRCA2 DNA repair associated)
- CASP8 (caspase 8)
- CCL20 (C-C motif chemokine ligand 20)
- CCR6 (C-C motif chemokine receptor 6)
- CDKN2A (cyclin dependent kinase inhibitor 2A)
- CHEK2 (checkpoint kinase 2)
- CHST3 (carbohydrate sulfotransferase 3)
- CKAP4 (cytoskeleton associated protein 4)
- CLU (clusterin)
- CTNNB1 (catenin beta 1)
- CTU1 (cytosolic thiouridylase subunit 1)
- DIRAS3 (DIRAS family GTPase 3)
- DKK1 (dickkopf Wnt signaling pathway inhibitor 1)
- DOCK1 (dedicator of cytokinesis 1)
- DUSP1 (dual specificity phosphatase 1)
- EBAG9 (estrogen receptor binding site associated antigen 9)
- EPHA1 (EPH receptor A1)
- ERBB2 (erb-b2 receptor tyrosine kinase 2)
- ERBB3 (erb-b2 receptor tyrosine kinase 3)
- ETS1 (ETS proto-oncogene 1, transcription factor)
- EZH2 (enhancer of zeste 2 polycomb repressive complex 2 subunit)
- FGF7 (fibroblast growth factor 7)
- FH (fumarate hydratase)
- FSHR (follicle stimulating hormone receptor)
- GABPA (GA binding protein transcription factor subunit alpha)
- GNAS (GNAS complex locus)
- GOLPH3 (golgi phosphoprotein 3)
- HIF1A (hypoxia inducible factor 1 subunit alpha)
- HRAS (HRas proto-oncogene, GTPase)
- KRAS (KRas proto-oncogene, GTPase)
- LNPEP (leucyl and cystinyl aminopeptidase)
- LTBP1 (latent transforming growth factor beta binding protein 1)
- MIB1 (MIB E3 ubiquitin protein ligase 1)
- MKI67 (marker of proliferation Ki-67)
- MRE11 (MRE11 double strand break repair nuclease)
- MTDH (metadherin)
- MUC2 (mucin 2, oligomeric mucus/gel-forming)
- MUC5AC (mucin 5AC, oligomeric mucus/gel-forming)
- MYOD1 (myogenic differentiation 1)
- NASP (nuclear autoantigenic sperm protein)
- NFE2L2 (NFE2 like bZIP transcription factor 2)
- NRAS (NRAS proto-oncogene, GTPase)
- PAEP (progestagen associated endometrial protein)
- PARP1 (poly(ADP-ribose) polymerase 1)
- PDCD4 (programmed cell death 4)
- PDCD5 (programmed cell death 5)
- PI3 (peptidase inhibitor 3)
- PIK3CA (phosphatidylinositol-4,5-bisphosphate 3-kinase catalytic subunit alpha)
- PIK3CB (phosphatidylinositol-4,5-bisphosphate 3-kinase catalytic subunit beta)
- PIK3CD (phosphatidylinositol-4,5-bisphosphate 3-kinase catalytic subunit delta)
- PIK3CG (phosphatidylinositol-4,5-bisphosphate 3-kinase catalytic subunit gamma)
- PLK1 (polo like kinase 1)
- PLK3 (polo like kinase 3)
- POU5F1 (POU class 5 homeobox 1)
- PPP1R2C (PPP1R2 family member C)
- PSEN2 (presenilin 2)
- PSMB8 (proteasome 20S subunit beta 8)
- PTEN (phosphatase and tensin homolog)
- RARB (retinoic acid receptor beta)
- RASSF1 (Ras association domain family member 1)
- RBL2 (RB transcriptional corepressor like 2)
- REG4 (regenerating family member 4)
- RPE65 (retinoid isomerohydrolase RPE65)
- SCGB2A1 (secretoglobin family 2A member 1)
- SDC1 (syndecan 1)
- SFTPC (surfactant protein C)
- SIX2 (SIX homeobox 2)
- SLC12A5 (solute carrier family 12 member 5)
- SLPI (secretory leukocyte peptidase inhibitor)
- SMAD4 (SMAD family member 4)
- TFF1 (trefoil factor 1)
- TGFB1 (transforming growth factor beta 1)
- TNFRSF10C (TNF receptor superfamily member 10c)
- TP53 (tumor protein p53)
- TP63 (tumor protein p63)
- TSC2 (TSC complex subunit 2)
- TWSG1 (twisted gastrulation BMP signaling modulator 1)
- USP17L2 (ubiquitin specific peptidase 17 like family member 2)
- UVRAG (UV radiation resistance associated)
- VEGFA (vascular endothelial growth factor A)
- VHL (von Hippel-Lindau tumor suppressor)
- VIM (vimentin)
- ZBTB7A (zinc finger and BTB domain containing 7A)
